Organism: Homo sapiens
Source: Harmonizome dataset CCLE Cell Line Gene Mutation Profiles
Set type: cell line
Association: gene-cell line associations by mutation of gene in cell line
Measurement: gene mutation by hybrid capture sequencing

Genes (93):
- ADAM17 (ADAM metallopeptidase domain 17)
- ADAM28 (ADAM metallopeptidase domain 28)
- ADGRG4 (adhesion G protein-coupled receptor G4)
- AKAP12 (A-kinase anchoring protein 12)
- ALPK1 (alpha kinase 1)
- ALPK2 (alpha kinase 2)
- ATP11A (ATPase phospholipid transporting 11A)
- AURKC (aurora kinase C)
- BRCA1 (BRCA1 DNA repair associated)
- CCDC170 (coiled-coil domain containing 170)
- CCR5 (C-C motif chemokine receptor 5)
- CCR6 (C-C motif chemokine receptor 6)
- CEP43 (centrosomal protein 43)
- CLTCL1 (clathrin heavy chain like 1)
- CNTN1 (contactin 1)
- COL3A1 (collagen type III alpha 1 chain)
- COQ8A (coenzyme Q8A)
- CREB3L2 (cAMP responsive element binding protein 3 like 2)
- CREBBP (CREB binding lysine acetyltransferase)
- CSMD3 (CUB and Sushi multiple domains 3)
- CUBN (cubilin)
- DIP2C (DIP2 acetate--CoA ligase C (putative))
- DST (dystonin)
- DYRK1A (dual specificity tyrosine phosphorylation regulated kinase 1A)
- EIF4E (eukaryotic translation initiation factor 4E)
- EPHA5 (EPH receptor A5)
- EPHA6 (EPH receptor A6)
- ETV1 (ETS variant transcription factor 1)
- ETV5 (ETS variant transcription factor 5)
- FANCI (FA complementation group I)
- FASN (fatty acid synthase)
- FGFR2 (fibroblast growth factor receptor 2)
- FN1 (fibronectin 1)
- FOXP1 (forkhead box P1)
- GLI2 (GLI family zinc finger 2)
- GOPC (golgi associated PDZ and coiled-coil motif containing)
- GRIA3 (glutamate ionotropic receptor AMPA type subunit 3)
- GRIK1 (glutamate ionotropic receptor kainate type subunit 1)
- GRK1 (G protein-coupled receptor kinase 1)
- GUCY2C (guanylate cyclase 2C)
- HDAC3 (histone deacetylase 3)
- HIF1A (hypoxia inducible factor 1 subunit alpha)
- HNF1A (HNF1 homeobox A)
- HSP90AB1 (heat shock protein 90 alpha family class B member 1)
- ILK (integrin linked kinase)
- IRAK2 (interleukin 1 receptor associated kinase 2)
- ITPR2 (inositol 1,4,5-trisphosphate receptor type 2)
- JAK1 (Janus kinase 1)
- KALRN (kalirin RhoGEF kinase)
- KLK7 (kallikrein related peptidase 7)
- KNL1 (kinetochore scaffold 1)
- LAMA1 (laminin subunit alpha 1)
- LIFR (LIF receptor subunit alpha)
- MAML3 (mastermind like transcriptional coactivator 3)
- MAP3K1 (mitogen-activated protein kinase kinase kinase 1)
- MAP3K10 (mitogen-activated protein kinase kinase kinase 10)
- MCL1 (MCL1 apoptosis regulator, BCL2 family member)
- MECOM (MDS1 and EVI1 complex locus)
- MLLT3 (MLLT3 super elongation complex subunit)
- MYLK2 (myosin light chain kinase 2)
- NCAM1 (neural cell adhesion molecule 1)
- NEK3 (NIMA related kinase 3)
- NFATC1 (nuclear factor of activated T cells 1)
- NFIA (nuclear factor I A)
- NIN (ninein)
- NR1H2 (nuclear receptor subfamily 1 group H member 2)
- NUP214 (nucleoporin 214)
- PAX3 (paired box 3)
- PHIP (PHIP subunit of CUL4-Ring ligase complex)
- PKHD1 (PKHD1 ciliary IPT domain containing fibrocystin/polyductin)
- PKMYT1 (protein kinase, membrane associated tyrosine/threonine 1)
- PML (PML nuclear body scaffold)
- PMS1 (PMS1 homolog 1, mismatch repair system component)
- PRKDC (protein kinase, DNA-activated, catalytic subunit)
- PTGS2 (prostaglandin-endoperoxide synthase 2)
- PTK2 (protein tyrosine kinase 2)
- PTPRC (protein tyrosine phosphatase receptor type C)
- RAD51 (RAD51 recombinase)
- RASGRF1 (Ras protein specific guanine nucleotide releasing factor 1)
- RBPJ (recombination signal binding protein for immunoglobulin kappa J region)
- RECQL4 (RecQ like helicase 4)
- RPS6KA5 (ribosomal protein S6 kinase A5)
- SACS (sacsin molecular chaperone)
- SERPINA12 (serpin family A member 12)
- SMARCA4 (SWI/SNF related BAF chromatin remodeling complex subunit ATPase 4)
- SMURF1 (SMAD specific E3 ubiquitin protein ligase 1)
- STAT5A (signal transducer and activator of transcription 5A)
- STK31 (serine/threonine kinase 31)
- TNFRSF4 (TNF receptor superfamily member 4)
- TP53 (tumor protein p53)
- TRIM33 (tripartite motif containing 33)
- TRPS1 (transcriptional repressor GATA binding 1)
- VEGFC (vascular endothelial growth factor C)

Gene list: OCIM1
Human acute myeloid leukemia cell line; established from erythroleukemia blasts, AML M6, of a 62-year-old patient following a 7-year chlorambucil treatment for chronic lymphocytic leukemia. (BRENDA Tissue and Enzyme Source Ontology, BTO_0004622)
